Set: PMC7969799 F1
Species: Homo sapiens
Database: Enrichr library PFOCR Pathways 2023
Study: PMC7969799
Set type: genes read from a pathway figure of a published paper
Resource: https://pfocr.wikipathways.org/

Genes (9):
TRPM7, TRPC7, TRPV4, TRPC5, BDNF, CPZ, TRPV1, TRPC1, TRPC4
